Disease: Advanced Malignant Solid Neoplasm
Species: Homo sapiens
Database: DisGeNET, all sources
UMLS: C4329281
Class: Neoplastic Process

Score below 0.1, mostly text-mined (8):
CGA, DCT, DRD2, HSPA4, KDR, RANBP2, PMEL, TRP-AGG2-6
